Organism: Schizosaccharomyces pombe
Source: PomBase single-locus phenotype annotations

Genes whose perturbation gives this phenotype (2):
- clr6 (class 1 histone deacetylase Clr6): clr6-1 (amino_acid_mutation, Not assayed or wild type, Other) PMID:31262821
- htb1 (histone H2B Htb1): htb1-K33Q (amino_acid_mutation, Not assayed or wild type, Other) PMID:31262821

Phenotype: FYPO:0010016
Identifier: FYPO:0010016
